Organism: Xenopus tropicalis
Source: Alliance of Genome Resources disease annotations
Evidence codes: IEA electronic annotation

Associated genes (1):
- gria3 (glutamate receptor, ionotropic, AMPA 3): implicated via orthology, IEA based on GRIA3 (Hsa)

Disease: syndromic X-linked intellectual disability 94
A syndromic X-linked intellectual disability characterized by moderate intellectual disability with variable occurrence of asthenic body habitus, dysmorphic features, autistic features, macrocephaly, seizures, myoclonic jerks, and hyporeflexia that has material basis in mutation in the GRIA3 gene on chromosome Xq25.
Identifier: DOID:0060823
Synonyms: disrupted sleep-wake cycle with developmental delay and learning difficulty; GRIA3-RELATED CONDITION; MENTAL RETARDATION, X-LINKED, SYNDROMIC 29; mental retardation, X-linked, syndromic, Wu type; MRX94; MRXS29
Parent terms: is a syndromic X-linked intellectual disability
